Organism: Homo sapiens
Source: Enrichr library HumanCyc 2016
Set type: genes taking part in a curated pathway
Resource: http://humancyc.org/

Genes (13):
B3GALT6 B3GAT1 B3GAT2 B3GAT3 B4GALT7 CHST14 CHST15 CSGALNACT1 CSGALNACT2 DSE UST XYLT1 XYLT2

Set: dermatan sulfate biosynthesis Homo sapiens PWY-6571
